Organism: Rattus norvegicus
Source: Rat Genome Database disease ontology annotations
Evidence codes: ISO sequence orthology

Genes annotated directly (1):
- Sack1h (scaffolding CK1 anchoring protein H): ISO from OMIA PMID:16961470

Disease: Congenital Keratoconjunctivitis Sicca and Ichthyosiform Dermatosis
Identifier: DOID:9001593
Parent terms: is a keratoconjunctivitis sicca
